# negative regulation of ERK5 cascade

Organism: Rattus norvegicus
Source: Gene Ontology annotations
Aspect: biological process
Evidence codes: ISO sequence orthology

Any process that stops, prevents, or reduces the frequency, rate or extent of signal transduction mediated by the ERK5 cascade.

Genes annotated directly (1):
- Mapk7 (mitogen-activated protein kinase 7): acts upstream of or within, ISO

Identifier: GO:0070377
Synonyms: down regulation of BMK cascade; down-regulation of BMK cascade; downregulation of BMK cascade; negative regulation of BMK cascade; negative regulation of BMK signaling pathway; negative regulation of BMK signalling pathway
Parent terms: is a negative regulation of MAPK cascade; is a regulation of ERK5 cascade
Regulates: negatively regulates ERK5 cascade
